GO Biological Process Annotations 2015
Organism: Homo sapiens
Source: Harmonizome

regulation of cap-dependent translational initiation: NCK1
  Any process that modulates the frequency, rate or extent of cap-dependent translational initiation. (Gene Ontology, GO_1903674)
histone h2a-k13 ubiquitination: RNF168
  The modification of histone H2A by addition of ubiquitin group at lysine 13 (H2A-K13) in metazoans, and at the equivalent residue in other organisms. Monoubiquitin is first attached to H2A-K13 and K63-linked ubiquitin chains are then extended from this monoubiquitin. (Gene Ontology, GO_0036351)
mesoderm migration involved in gastrulation: EPB41L5, TBXT
  The migration of mesodermal cells during gastrulation to help establish the multilayered body plan of the organism. (Gene Ontology, GO_0007509)
fatty-acyl-coa transport: SLC33A1
  The directed movement of fatty acyl coenzyme A into, out of or within a cell, or between cells, by means of some agent such as a transporter or pore. Fatty acyl coenzyme A is an acyl group linked to 3'-phosphoadenosine-(5')diphospho(4')pantatheine (coenzyme A). (Gene Ontology, GO_0015916)
pyroptosis: AIM2, CASP1, CASP5, NLRC4
  A caspase-1-dependent cell death subroutine that is associated with the generation of pyrogenic mediators such as IL-1beta and IL-18. (Gene Ontology, GO_0070269)
regulation of interleukin-1 biosynthetic process: AZU1, CCL20
  Any process that modulates the frequency, rate or extent of the chemical reactions and pathways resulting in the formation of interleukin-1. (Gene Ontology, GO_0045360)
negative regulation of testosterone biosynthetic process: WNT4
  Any process that stops, prevents, or reduces the frequency, rate or extent of testosterone biosynthetic process. (Gene Ontology, GO_2000225)
regulation of death-inducing signaling complex assembly: PARK7
  Any process that modulates the frequency, rate or extent of death-inducing signaling complex assembly. (Gene Ontology, GO_1903072)
follicular dendritic cell differentiation: BCL3, NFKB2
  The process in which a relatively unspecialized precursor cell acquires the specialized features of a follicular dendritic cell. (Gene Ontology, GO_0002268)
negative regulation of urine volume: ADRB1, AVPR2, OXT, UTS2, UTS2R
  Any process that decreases the amount of urine excreted from the body over a unit of time. (Gene Ontology, GO_0035811)
negative regulation of hexokinase activity: COX11, FOXA2, GCKR, MIDN, PRKN, RANBP2
  Any process that stops, prevents or reduces the frequency, rate or extent of hexokinase activity. (Gene Ontology, GO_1903300)
udp-d-xylose metabolic process: UXS1
  The chemical reactions and pathways involving UDP-D-xylose, uridinediphosphoxylose, a substance composed of xylose in glycosidic linkage with uridine diphosphate. (Gene Ontology, GO_0033319)
central nervous system interneuron axonogenesis: TCTN1
  Generation of a long process that carries efferent (outgoing) action potentials from the cell body towards target cells from a neuron located in the central nervous system whose axons remain within a single brain region. (Gene Ontology, GO_0021956)
proximal straight tubule development: AQP1
  The process whose specific outcome is the progression of the proximal straight tubule over time, from its formation to the mature structure. The proximal straight tubule is the part of the descending limb that extends from the proximal convoluted tubule to the descending thin tubule. (Gene Ontology, GO_0072020)
cellular response to unfolded protein: PACRG, PRKN, RHBDD1
  Any process that results in a change in state or activity of a cell (in terms of movement, secretion, enzyme production, gene expression, etc.) as a result of an unfolded protein stimulus. (Gene Ontology, GO_0034620)
negative regulation of female gonad development: NR5A1, WT1, ZFPM2
  Any process that stops, prevents, or reduces the frequency, rate or extent of female gonad development. (Gene Ontology, GO_2000195)
nickel cation transmembrane transport: SLC11A2
  The directed movement of nickel (Ni) cations across a membrane by means of some agent such as a transporter or pore. (Gene Ontology, GO_0035444)
smooth muscle cell chemotaxis: PARVA, PDGFRB
  The directed movement of a smooth muscle cell in response to an external stimulus. (Gene Ontology, GO_0071670)
negative regulation of actin nucleation: CORO1A, CORO1B, GMFB, GMFG, PICK1
  Any process that stops, prevents, or reduces the frequency, rate or extent of actin nucleation, the initial step in the formation of an actin filament in which actin monomers combine to form a new filament. (Gene Ontology, GO_0051126)
glial cell fate determination: CTNNB1, NTF3, SMARCA4
  The cell fate determination process in which a cell becomes capable of differentiating autonomously into a glial cell regardless of its environment; upon determination, the cell fate cannot be reversed. (Gene Ontology, GO_0007403)
salivary gland morphogenesis: EGFR, PAX6, TGFB1, TGFB2, TGFB3, TWSG1
  The process in which the anatomical structures of the salivary gland are generated and organized. (Gene Ontology, GO_0007435)
regulation of trail biosynthetic process: TNFRSF8
  Any process that modulates the frequency, rate or extent of the chemical reactions and pathways resulting in the formation of TRAIL, TNF-related apoptosis inducing ligand. (Gene Ontology, GO_0045554)
negative regulation of metalloenzyme activity: ATP7A, TIMP1, TIMP2, TIMP3, TIMP4, TMBIM1
  Any process that stops, prevents, or reduces the frequency, rate or extent of activity of a metalloenzyme. A metalloenzyme is any enzyme that contains metal. (Gene Ontology, GO_0048553)
positive regulation of dna catabolic process: BAX, PCNA
  Any process that activates or increases the frequency, rate or extent of DNA catabolic process. (Gene Ontology, GO_1903626)
lactate biosynthetic process from pyruvate: HTT, LDHC
  The chemical reactions and pathways resulting in the formation of lactate from other compounds, including pyruvate. (Gene Ontology, GO_0019244)
regulation of interferon-gamma secretion: ABL1, ABL2, CD2, IL36RN, CARMIL2
  Any process that modulates the frequency, rate or extent of interferon-gamma secretion. (Gene Ontology, GO_1902713)
renal sodium ion absorption: KCNJ1, KLHL3, SGK1, WNK4
  A renal system process in which sodium ions are taken up from the collecting ducts and proximal and distal loops of the nephron. In non-mammalian species, absorption may occur in related structures. (Gene Ontology, GO_0070294)
positive regulation of interleukin-10 secretion: CD274, PRKCZ, PYCARD
  Any process that activates or increases the frequency, rate or extent of interleukin-10 secretion. (Gene Ontology, GO_2001181)
negative regulation of mitochondrial membrane potential: ARL6IP5, HEBP2, PMAIP1, PRELID1, SLC25A27
  Any process that stops, prevents, or reduces the frequency, rate or extent of establishment or extent of a mitochondrial membrane potential, the electric potential existing across any mitochondrial membrane arising from charges in the membrane itself and from the charges present in the media on either side of the membrane. (Gene Ontology, GO_0010917)
regulation of peroxisome organization: DNM1L, MAVS, MFF
  Any process that modulates the frequency, rate or extent of peroxisome organization. (Gene Ontology, GO_1900063)
